B cell, Peripheral blood, Acute B Lymphoblastic Leukemia
Homo sapiens, CellMarker 2.0

Cell Ontology: CL:0000236
Papers: PAX5-driven subtypes of B-progenitor acute lymphoblastic leukemia. Nature genetics 2019 (PMID 30643249)
Tissue: Peripheral blood
Condition: Acute B Lymphoblastic Leukemia

Marker genes (5):
- SPN (sialophorin): reported as CD43; experiment (PMID 30643249)
- CD19 (CD19 molecule): experiment (PMID 30643249)
- DLX4 (distal-less homeobox 4): reported as BP1; experiment (PMID 30643249)
- CD40LG (CD40 ligand): experiment (PMID 30643249)
- PTPRC (protein tyrosine phosphatase receptor type C): reported as B220; experiment (PMID 30643249)
